Organism: Drosophila melanogaster
Source: Alliance of Genome Resources disease annotations
Evidence codes: IEA electronic annotation

Associated genes (1):
- CG18528 (uncharacterized protein): implicated via orthology, IEA based on GTPBP3 (Hsa)

Disease: combined oxidative phosphorylation deficiency 23
A combined oxidative phosphorylation deficiency characterized by early childhood onset of hypertrophic cardiomyopathy and/or neurologic symptoms, including hypotonia and delayed psychomotor development that has material basis in homozygous or compound heterozygous mutation in the GTPBP3 gene on chromosome 19p13.11.
Identifier: DOID:0111500
Synonyms: COMBINED OXIDATIVE PHOSPHORYLATION DEFECT TYPE 23; COXPD23; GTPBP3-related condition; GTPBP3-RELATED DISORDERS
Parent terms: is a autosomal recessive disease; is a combined oxidative phosphorylation deficiency
